positive regulation of antimicrobial humoral response
Homo sapiens, Gene Ontology annotations

Any process that activates or increases the frequency, rate, or extent of an antimicrobial humoral response.

Identifier: GO:0002760
Synonyms: up regulation of antimicrobial humoral response; up-regulation of antimicrobial humoral response; upregulation of antimicrobial humoral response
Parent terms: is a regulation of antimicrobial humoral response; is a positive regulation of response to biotic stimulus; is a positive regulation of humoral immune response; is a positive regulation of defense response; is a positive regulation of response to external stimulus
Regulates: positively regulates antimicrobial humoral response
Child terms with annotated genes: positive regulation of antimicrobial peptide production (4)
Aspect: biological process
Evidence codes: IBA biological aspect of ancestor; IDA direct assay; IEA electronic annotation

Genes annotated directly (2):
- ACOD1 (aconitate decarboxylase 1): involved in, IDA PMID:23610393; IBA; IEA
- CAMP (cathelicidin antimicrobial peptide): involved in, IEA

Further genes annotated to more specific terms (4):
- IL17A (interleukin 17A)
- IL17F (interleukin 17F)
- KLK3 (kallikrein related peptidase 3)
- PGC (progastricsin)
